Endothelial cell, Alveolar capillary
Mus musculus, CellMarker 2.0

Cell Ontology: CL:0000115
Papers: Capillary cell-type specialization in the alveolus. Nature 2020 (PMID 33057196)
Tissue: Alveolar capillary
Condition: normal

Marker genes (1):
- Cldn5 (claudin 5): experiment (PMID 33057196)
